# ALYREF (Aly/REF export factor) (part 2 of 2)

Organism: Homo sapiens
Source: ENCORI (starBase) RBP targets from CLIP-seq

Bound RNAs, continued:
MRE11, MREG, MRGBP, MRI1, MRM2, MROH8, MRPL15, MRPL18, MRPL19, MRPL2, MRPL22, MRPL24, MRPL27, MRPL28, MRPL3, MRPL32, MRPL34, MRPL35, MRPL37, MRPL4, MRPL43, MRPL44, MRPL47, MRPL50, MRPL51,
MRPL9, MRPS10, MRPS12, MRPS14, MRPS15, MRPS18A, MRPS2, MRPS24, MRPS25, MRPS26, MRPS27, MRPS28, MRPS30, MRPS31, MRPS33, MRPS34, MRPS35, MRPS5, MRPS7, MRPS9, MRRF, MRS2, MRTO4, MSANTD2, MSANTD3,
MSH2, MSH3, MSH6, MSI1, MSL3, MSLN, MSMO1, MSN, MSTO1, MTA2, MTA3, MTAP, MTARC2, MTCH1, MTCH2, MTCL2, MTDH, MTERF1, MTERF2, MTERF4, MTF2, MTFMT, MTFR1, MTFR1L, MTFR2,
MTG1, MTG2, MTHFD1, MTHFD1L, MTHFD2, MTHFS, MTHFSD, MTIF2, MTMR1, MTMR2, MTMR3, MTMR4, MTMR6, MTMR7, MTMR8, MTMR9, MTNAP1, MTO1, MTPAP, MTPN, MTR, MTRES1, MTREX, MTRF1, MTRF1L,
MTRFR, MTRR, MTSS2, MTUS1, MTX2, MUL1, MUTYH, MVB12A, MVK, MVP, MXD1, MXD4, MXI1, MYBBP1A, MYBL2, MYC, MYCBP2, MYDGF, MYEF2, MYG1, MYH10, MYH14, MYH15, MYH3, MYH9,
MYL12A, MYL12B, MYL6, MYLIP, MYLK2, MYLK3, MYNN, MYO10, MYO1B, MYO3A, MYO5C, MYO9A, MYO9B, MYOF, MYOM2, MYPN, MZF1, N4BP1, N4BP2, N4BP3, NAA10, NAA25, NAA30, NAA35, NAA40,
NAA50, NAA60, NAALAD2, NAB1, NACAD, NACC2, NADK, NAF1, NAGK, NAGLU, NAGPA, NALCN, NAMPT, NANS, NAPA, NAPB, NAPG, NAPRT, NARF, NARS1, NARS2, NASP, NAT10, NAT9, NAV1,
NBEAL1, NBN, NBPF3, NCALD, NCAM1, NCAPD2, NCAPG, NCAPG2, NCAPH, NCAPH2, NCBP1, NCBP2, NCBP3, NCDN, NCEH1, NCK2, NCKAP1, NCLN, NCOA1, NCOA2, NCOA3, NCOA5, NCOA7, NCOR1, NCS1,
NDC1, NDC80, NDE1, NDFIP1, NDFIP2, NDRG1, NDRG3, NDRG4, NDST1, NDST4, NDUFA1, NDUFA10, NDUFA2, NDUFA5, NDUFA8, NDUFA9, NDUFAB1, NDUFAF1, NDUFAF4, NDUFAF5, NDUFAF7, NDUFB10, NDUFB2, NDUFB3, NDUFB5,
NDUFB7, NDUFB9, NDUFS1, NDUFS6, NDUFS7, NDUFS8, NEBL, NECAB3, NECAP1, NECTIN1, NECTIN2, NEDD1, NEDD4, NEDD4L, NEDD9, NEIL1, NEIL3, NEK1, NEK11, NEK2, NEK3, NEK4, NEK6, NEK9, NELFCD,
NEO1, NES, NEURL1, NFAT5, NFATC1, NFATC2, NFATC3, NFATC4, NFE2L1, NFE2L2, NFIB, NFIC, NFIX, NFKB1, NFKB2, NFKBIA, NFKBIB, NFKBIZ, NFX1, NFYA, NFYB, NFYC, NGDN, NGF, NHERF1,
NHERF2, NHP2, NHSL1, NIBAN1, NIBAN2, NICN1, NID1, NID2, NIN, NINJ1, NINL, NIP7, NIPA2, NIPAL3, NIPSNAP2, NIPSNAP3A, NISCH, NIT2, NKAP, NKD1, NKD2, NKTR, NKX2-4, NKX3-2, NLE1,
NLGN4X, NLK, NLN, NLRC5, NLRP1, NME1-NME2, NME3, NME4, NME7, NMI, NMRK1, NMT1, NMU, NNT, NOA1, NOAZFP, NOB1, NOD1, NOL10, NOL11, NOL3, NOL4, NOM1, NOMO1, NONO,
NOP14, NOP16, NOP2, NOP53, NOP56, NOP58, NOSIP, NOTCH1, NOTCH2, NOTCH3, NOVA1, NOVA2, NPAS1, NPAT, NPC1, NPC2, NPDC1, NPEPPS, NPFF, NPHP3, NPHP4, NPL, NPM3, NPR3, NPRL2,
NPRL3, NPTX2, NQO2, NR1D1, NR1H2, NR1H3, NR2C1, NR2E1, NR3C1, NR4A1, NR4A3, NR5A2, NR6A1, NRBP1, NRCAM, NRDC, NRDE2, NREP, NRF1, NRP1, NRP2, NRSN2, NRXN3, NSD2, NSD3,
NSDHL, NSFL1C, NSL1, NSMAF, NSMCE4A, NSRP1, NSUN2, NSUN4, NSUN5, NT5C, NT5C2, NT5C3A, NT5C3B, NT5DC3, NTHL1, NTN1, NTN4, NTPCR, NTRK2, NUAK1, NUB1, NUBP1, NUBP2, NUCB1, NUCB2,
NUCKS1, NUCLEOLIN, NUDC, NUDCD1, NUDCD3, NUDT1, NUDT12, NUDT22, NUDT7, NUF2, NUFIP1, NUFIP2, NUMA1, NUMB, NUMBL, NUP107, NUP133, NUP153, NUP155, NUP160, NUP188, NUP210, NUP214, NUP37, NUP42,
NUP43, NUP50, NUP54, NUP58, NUP85, NUP88, NUP93, NUP98, NUSAP1, NUTF2, NVL, NXPE3, NXPH1, NXPH2, NXT1, NYAP2, OARD1, OAS3, OAT, OAZ1, OBSL1, OCA2, OCEL1, OCIAD1, OCIAD2,
OCRL, ODC1, ODF2, ODF2L, OFD1, OGDH, OGFOD1, OGFOD2, OGFR, OGFRL1, OGG1, OGT, OIP5, OLA1, OLFM2, ONECUT2, OPA3, OPHN1, OPN3, OPTN, ORC1, ORC2, ORC3, ORC4, ORC6,
ORMDL1, OS9, OSBP, OSBPL10, OSBPL11, OSBPL1A, OSBPL2, OSBPL3, OSBPL5, OSBPL6, OSBPL8, OSBPL9, OSCP1, OSER1, OSGEP, OSMR, OSTM1, OTUD5, OTULINL, OTX1, OVGP1, OVOL2, OXCT1, P2RX4, P2RX5,
P3H1, P3H2, P3H3, P3H4, P4HA1, P4HA2, PABPC1, PABPC1L, PABPC4, PABPN1, PACC1, PACSIN1, PACSIN2, PADI2, PAF1, PAFAH1B1, PAFAH1B3, PAG1, PAICS, PAIP2, PAK1, PAK1IP1, PAK3, PAK4, PAK5,
PAK6, PALB2, PALD1, PALLD, PALM, PALMD, PALS1, PALS2, PAM, PAMR1, PAN2, PANK2, PANK3, PANX1, PAPLN, PAPOLA, PAPOLG, PAPPA2, PAPSS1, PAQR5, PARD3, PARD3B, PARD6B, PARK7, PARN,
PARP1, PARP11, PARP12, PARP16, PARP2, PARP3, PARP4, PARP6, PARP9, PASK, PATJ, PATZ1, PAX2, PAX3, PAX6, PAXX, PBLD, PBX4, PCBD2, PCBP4, PCCB, PCDHA6, PCDHGA2, PCED1A, PCGF1,
PCID2, PCIF1, PCK2, PCM1, PCMT1, PCNA, PCNP, PCNX1, PCNX2, PCNX4, PCOLCE, PCSK4, PCSK5, PCSK6, PCTP, PCYOX1, PCYOX1L, PDAP1, PDCD10, PDCD11, PDCD2, PDCD2L, PDCD5, PDCD7, PDCL,
PDE10A, PDE1A, PDE1B, PDE4A, PDE4C, PDE4D, PDE5A, PDE8A, PDE8B, PDGFC, PDGFRB, PDHA1, PDHX, PDIA5, PDIA6, PDK2, PDK3, PDK4, PDLIM1, PDLIM2, PDPK1, PDPR, PDRG1, PDS5A, PDS5B,
PDSS1, PDZD11, PDZD2, PDZD4, PDZRN3, PEBP1, PECR, PEDS1-UBE2V1, PELI2, PELP1, PEMT, PEPD, PER2, PER3, PES1, PEX1, PEX11B, PEX11G, PEX14, PEX16, PEX3, PEX5, PEX6, PEX7, PFDN1,
PFDN2, PFDN5, PFKFB2, PFKFB4, PFKL, PFKP, PFN1, PFN2, PGAP2, PGAP6, PGBD1, PGD, PGGHG, PGK1, PGLS, PGM1, PGM3, PGPEP1, PGRMC1, PGS1, PHACTR1, PHACTR2, PHAF1, PHC1, PHC2,
PHF1, PHF10, PHF11, PHF12, PHF13, PHF14, PHF19, PHF20, PHF20L1, PHF21A, PHF21B, PHF23, PHF3, PHF5A, PHF7, PHGDH, PHIP, PHKA1, PHKA2, PHKB, PHLDB1, PHLDB2, PHLPP1, PHLPP2, PHOSPHO2,
PHPT1, PHRF1, PHTF1, PHTF2, PHYH, PI4K2B, PI4KB, PIAS1, PIAS2, PIAS3, PIAS4, PIBF1, PICALM, PICK1, PIEZO1, PIF1, PIGB, PIGC, PIGH, PIGK, PIGL, PIGM, PIGQ, PIGS, PIGT,
PIGU, PIH1D1, PIK3C2A, PIK3C2B, PIK3C3, PIK3CA, PIK3CB, PIK3R1, PIK3R2, PIK3R3, PIKFYVE, PILRA, PILRB, PIM1, PIM2, PIMREG, PIN1, PIN4, PIP5K1A, PIP5K1B, PIR, PITHD1, PITPNM1, PITPNM2, PITPNM3,
PITRM1, PITX1, PITX3, PIWIL4, PKD1, PKD2, PKIB, PKM, PKMYT1, PKN1, PKN2, PKP2, PKP4, PLA2G12A, PLA2G15, PLA2G4C, PLAA, PLAAT1, PLAC8, PLAGL1, PLAGL2, PLAUR, PLCB2, PLCB3, PLCB4,
PLCD4, PLCE1, PLCG1, PLCH1, PLCL1, PLD1, PLD2, PLD3, PLEKHA1, PLEKHA3, PLEKHA4, PLEKHA5, PLEKHA6, PLEKHA8, PLEKHB2, PLEKHG1, PLEKHG2, PLEKHG3, PLEKHH1, PLEKHH3, PLEKHJ1, PLEKHM2, PLEKHO1, PLGLB2, PLGRKT,
PLIN3, PLK2, PLK4, PLLP, PLOD1, PLOD3, PLP2, PLPBP, PLPP1, PLPP2, PLPPR2, PLS1, PLS3, PLSCR4, PLXNA1, PLXNA2, PLXNA3, PLXND1, PM20D2, PMAIP1, PMEPA1, PMFBP1, PML, PMM1, PMM2,
PMP22, PMPCB, PMS1, PMS2, PNISR, PNKD, PNKP, PNN, PNO1, PNPLA3, PNPLA6, PNPLA7, PNPLA8, PNPO, PNPT1, PNRC1, POC1B, PODXL, PODXL2, POFUT1, POGK, POGLUT2, POGZ, POLA1, POLA2,
POLB, POLD1, POLD2, POLD3, POLDIP2, POLDIP3, POLE2, POLE3, POLE4, POLG, POLI, POLK, POLM, POLN, POLQ, POLR1A, POLR1B, POLR1E, POLR1F, POLR1G, POLR2B, POLR2C, POLR2D, POLR2E, POLR2F,
POLR2I, POLR2J, POLR2K, POLR3A, POLR3B, POLR3E, POLR3F, POLR3G, POLR3GL, POLR3H, POLRMT, POMGNT1, POMGNT2, POMP, POMT1, POMT2, PON2, POP1, POP4, POPDC1, POPDC3, POR, PORCN, POT1, POU2F1,
PPA2, PPAN, PPARD, PPARG, PPARGC1A, PPAT, PPCDC, PPCS, PPDPF, PPFIA1, PPFIA4, PPFIBP1, PPHLN1, PPIE, PPIF, PPIG, PPIL1, PPIL2, PPIL4, PPIP5K2, PPM1A, PPM1B, PPM1F, PPM1G, PPM1H,
PPOX, PPP1R12A, PPP1R12B, PPP1R12C, PPP1R13B, PPP1R13L, PPP1R15A, PPP1R16B, PPP1R37, PPP1R3C, PPP1R3D, PPP1R3F, PPP1R7, PPP1R8, PPP1R9B, PPP2CA, PPP2CB, PPP2R1A, PPP2R1B, PPP2R2C, PPP2R3A, PPP2R3C, PPP2R5A, PPP2R5B, PPP2R5C,
PPP2R5D, PPP3CA, PPP3CB, PPP3CC, PPP4R3A, PPP4R4, PPP5C, PPP6C, PPP6R1, PPP6R2, PPP6R3, PPRC1, PPT1, PPWD1, PQBP1, PRCC, PRCP, PRDM1, PRDM11, PRDM15, PRDM16, PRDM2, PRDM4, PRDM5, PRDM6,
PRDX1, PRDX4, PRDX5, PRDX6, PREB, PRELID3A, PRELID3B, PREP, PREPL, PREX1, PREX2, PRICKLE1, PRICKLE3, PRIM2, PRKAA1, PRKAB1, PRKAB2, PRKACA, PRKACB, PRKAG2, PRKAR1A, PRKAR2A, PRKAR2B, PRKCH, PRKCQ,
PRKCSH, PRKCZ, PRKD2, PRKD3, PRKRIP1, PRMT1, PRMT5, PRMT7, PRORP, PROSER1, PROSER2, PROX1, PRP4K, PRPF19, PRPF3, PRPF31, PRPF38A, PRPF38B, PRPF4, PRPF40B, PRPF6, PRPS1, PRPS2, PRPSAP2, PRR11,
PRR12, PRR5L, PRR7, PRRC2C, PRRG1, PRRG2, PRRG4, PRRX1, PRSS21, PRTFDC1, PRUNE1, PRUNE2, PRXL2A, PSAT1, PSD, PSD4, PSEN1, PSEN2, PSMA1, PSMA2, PSMA3, PSMA4, PSMA5, PSMA6, PSMA7,
PSMB1, PSMB2, PSMB5, PSMB6, PSMB7, PSMC3IP, PSMC4, PSMC5, PSMC6, PSMD10, PSMD11, PSMD14, PSMD3, PSMD5, PSMD7, PSMD8, PSMD9, PSME1, PSME2, PSME3, PSME4, PSMF1, PSMG2, PSPC1, PSPH,
PSPN, PSRC1, PTBP1, PTBP2, PTBP3, PTCD1, PTCD2, PTCD3, PTCH2, PTGES2, PTGES3, PTGES3L-AARSD1, PTGFRN, PTGR1, PTGR2, PTK2B, PTK7, PTOV1, PTP4A1, PTPA, PTPMT1, PTPN12, PTPN18, PTPN21, PTPN23,
PTPN3, PTPN4, PTPN6, PTPRA, PTPRB, PTPRF, PTPRG, PTPRJ, PTPRS, PTPRU, PTRH2, PUDP, PUM1, PUM2, PUM3, PURB, PUS3, PUS7, PUS7L, PVR, PWP1, PXDN, PXN, PYCR2, PYCR3,
PYGB, PYGL, PYGM, PYROXD1, PYURF, PYY, QKI, QPCT, QPCTL, QPRT, QRICH2, QRSL1, QSER1, QSOX1, QTMAN, R3HCC1, R3HDM1, RAB10, RAB11A, RAB11FIP2, RAB11FIP3, RAB11FIP4, RAB11FIP5, RAB13, RAB14,
RAB15, RAB17, RAB18, RAB1A, RAB20, RAB21, RAB22A, RAB23, RAB27A, RAB29, RAB2A, RAB2B, RAB30, RAB32, RAB34, RAB35, RAB36, RAB38, RAB3D, RAB3GAP1, RAB3GAP2, RAB3IP, RAB40AL, RAB40B, RAB5A,
RAB5B, RAB5C, RAB5IF, RAB7A, RAB9A, RABAC1, RABEP1, RABEPK, RABGAP1, RABGGTA, RABGGTB, RABL2A, RABL2B, RAC1, RAD1, RAD18, RAD23B, RAD50, RAD51, RAD51AP1, RAD51C, RAD52, RAD54L, RADX, RAE1,
RAF1, RAI1, RAI14, RAI2, RALA, RALBP1, RALGPS1, RALGPS2, RALY, RAN, RANBP1, RANBP10, RANBP3, RANBP6, RANBP9, RANGAP1, RANGRF, RAP1A, RAP1B, RAP1GAP, RAP1GAP2, RAP1GDS1, RAP2A, RAP2C, RAPGEF1,
RAPGEF2, RAPGEF3, RAPGEF4, RAPGEF5, RAPGEFL1, RARA, RARB, RARS1, RARS2, RASA1, RASAL1, RASAL2, RASGEF1B, RASGEF1C, RASGRF2, RASIP1, RASL10A, RASL11A, RASSF1, RASSF2, RASSF7, RASSF8, RB1, RB1CC1, RBAK,
RBBP5, RBBP6, RBBP7, RBBP8, RBBP9, RBCK1, RBFA, RBFOX1, RBFOX2, RBL1, RBL2, RBM17, RBM18, RBM19, RBM22, RBM23, RBM25, RBM26, RBM27, RBM28, RBM3, RBM38, RBM39, RBM41, RBM42,
RBM48, RBM5, RBM6, RBM7, RBMS2, RBMS3, RBMX, RBMX2, RBP5, RBSN, RBX1, RC3H1, RC3H2, RCAN3, RCBTB1, RCBTB2, RCL1, RCN1, RCN2, RCN3, RCOR1, RCOR3, RDH10, RDH11, RDX,
REC8, RECK, RECQL, RECQL5, REEP1, REEP2, REEP5, RELCH, RELT, REPS1, RERE, RERG, REST, RETREG2, RETREG3, RETSAT, REV1, REV3L, REX1BD, REXO1, REXO2, REXO4, REXO5, RFC1, RFC2,
RFC3, RFC5, RFFL, RFK, RFTN1, RFX1, RFX2, RFX3, RFX5, RFXANK, RFXAP, RGL1, RGP1, RGPD5, RGS10, RGS16, RGS2, RGS20, RGS3, RGS5, RGS9, RHBDD1, RHBDD2, RHBDD3, RHBDF1,
RHBDF2, RHBDL1, RHBDL3, RHEB, RHOA, RHOB, RHOBTB1, RHOBTB2, RHOF, RHOQ, RHOT1, RHOT2, RHOU, RHOV, RHPN2, RIC1, RIC8B, RIF1, RIGI, RIMS3, RIMS4, RIN2, RIN3, RINT1, RIOK1,
RIOK2, RIOK3, RIPK1, RIPK2, RIPOR1, RIT1, RITA1, RLF, RLIG1, RLIM, RMC1, RMDN2, RMDN3, RMND5B, RNASEH2A, RNASEH2B, RNASET2, RND2, RND3, RNF10, RNF11, RNF113A, RNF114, RNF121, RNF122,
RNF126, RNF128, RNF13, RNF130, RNF138, RNF14, RNF141, RNF144B, RNF145, RNF146, RNF157, RNF167, RNF170, RNF185, RNF19A, RNF19B, RNF2, RNF215, RNF216, RNF217, RNF24, RNF31, RNF38, RNF4, RNF40,
RNF43, RNF44, RNF6, RNF7, RNF8, RNFT2, RNGTT, RNH1, RNMT, RNPEPL1, RO60, ROCK1, ROCK2, ROGDI, ROMO1, RORA, RP2, RPA1, RPA2, RPAIN, RPAP1, RPAP2, RPAP3, RPF1, RPGRIP1L,
RPL10, RPL11, RPL13A, RPL18, RPL18A, RPL19, RPL21, RPL22, RPL23, RPL24, RPL26L1, RPL27, RPL28, RPL3, RPL31, RPL32, RPL34, RPL35, RPL36, RPL37, RPL5, RPL6, RPL7, RPL7A, RPL7L1,
RPLP0, RPLP1, RPN2, RPP30, RPP40, RPRD1A, RPRD1B, RPS10, RPS11, RPS12, RPS13, RPS15, RPS15A, RPS16, RPS19, RPS2, RPS20, RPS24, RPS25, RPS27A, RPS3, RPS3A, RPS5, RPS6, RPS6KA1,
RPS6KA2, RPS6KA5, RPS6KA6, RPS6KB1, RPS6KC1, RPS8, RPTOR, RPUSD1, RRAGB, RRAGC, RRAGD, RRAS, RRAS2, RRBP1, RREB1, RRM2B, RRN3, RRP12, RRP15, RRP36, RRP8, RRP9, RSAD1, RSBN1, RSF1,
RSL24D1, RSPH3, RSPO2, RSRC2, RSRP1, RSU1, RTCA, RTCB, RTEL1-TNFRSF6B, RTF1, RTF2, RTKN, RTL8C, RTN1, RTN3, RTN4, RTN4IP1, RTN4R, RTRAF, RUBCN, RUBCNL, RUFY3, RUNDC3B, RUNX1T1, RUNX2,
RUNX3, RUSF1, RWDD1, RWDD3, RXYLT1, S100PBP, SACK1D, SAE1, SAFB2, SALL1, SALL4, SAMD1, SAMD10, SAMD15, SAMD4A, SAMHD1, SAMM50, SAP130, SAR1A, SARAF, SARM1, SARS1, SARS2, SART3, SASH1,
SAT1, SAT2, SATB2, SAXO6, SAYSD1, SBDS, SBF1, SBF2, SBNO1, SBNO2, SCAF1, SCAF11, SCAMP1, SCAMP2, SCAMP3, SCAP, SCAPER, SCARB1, SCARB2, SCCPDH, SCD, SCD5, SCFD1, SCG3, SCLY,
SCMH1, SCML1, SCML2, SCN1A, SCNN1A, SCO1, SCP2, SCPEP1, SCRN1, SCRN2, SCRN3, SCYL1, SCYL2, SCYL3, SDC1, SDC4, SDCBP, SDCCAG8, SDE2, SDF2, SDF2L1, SDF4, SDHA, SDHB, SDHC,
SDK1, SDK2, SDR39U1, SEC11A, SEC14L1, SEC14L4, SEC16A, SEC22A, SEC22C, SEC23A, SEC23B, SEC23IP, SEC24A, SEC24B, SEC31A, SEC31B, SEC61A1, SEC61A2, SEC61B, SEC61G, SEC62, SEC63, SECISBP2L, SEH1L, SEL1L,
SEL1L3, SELENBP1, SELENOI, SELENOO, SELENOS, SEM1, SEMA3A, SEMA3B, SEMA3C, SEMA3F, SEMA3G, SEMA4F, SEMA5B, SEMA6A, SEMA6C, SEMA6D, SEMA7A, SENP1, SENP5, SENP6, SENP7, SEPHS1, SEPSECS, SEPTIN11, SEPTIN3,
SEPTIN4, SEPTIN6, SEPTIN7, SERAC1, SERBP1, SERF2, SERGEF, SERINC1, SERINC3, SERP1, SERPINB1, SERPINB6, SERPINE2, SERPINH1, SERTAD4, SESN1, SESN2, SESN3, SET, SETD1A, SETD1B, SETD6, SETD7, SETDB1, SETDB2,
SETX, SF3A1, SF3A2, SF3B1, SF3B2, SF3B4, SF3B6, SFPQ, SFRP1, SFSWAP, SFXN3, SFXN5, SGCE, SGIP1, SGK1, SGK2, SGK3, SGO1, SGPP1, SGSM2, SGSM3, SGTA, SH2B3, SH2D3A, SH2D4A,
SH3BGRL3, SH3BP1, SH3BP2, SH3BP4, SH3BP5, SH3D19, SH3GL1, SH3GL2, SH3GL3, SH3GLB1, SH3GLB2, SH3KBP1, SH3PXD2A, SH3TC1, SHB, SHC2, SHC3, SHF, SHFL, SHISAL1, SHLD2, SHOC2, SHPRH, SHQ1, SHROOM3,
SIAE, SIDT1, SIDT2, SIGMAR1, SIK1, SIKE1, SIL1, SIM1, SIN3B, SINHCAF, SIPA1L2, SIPA1L3, SIRAL2, SIRT1, SIRT2, SIRT3, SIRT5, SIRT6, SIX1, SIX4, SKAP2, SKIC8, SKIL, SKP1, SKP2,
SLAIN1, SLAIN2, SLC10A3, SLC10A7, SLC11A2, SLC12A2, SLC12A3, SLC12A4, SLC12A6, SLC12A7, SLC12A9, SLC15A4, SLC16A10, SLC16A2, SLC16A3, SLC16A6, SLC17A5, SLC17A7, SLC18B1, SLC19A2, SLC1A1, SLC1A2, SLC1A3, SLC1A4, SLC1A5,
SLC20A1, SLC22A23, SLC23A2, SLC24A1, SLC24A4, SLC25A1, SLC25A11, SLC25A12, SLC25A13, SLC25A14, SLC25A15, SLC25A16, SLC25A17, SLC25A19, SLC25A23, SLC25A24, SLC25A25, SLC25A26, SLC25A3, SLC25A35, SLC25A36, SLC25A37, SLC25A38, SLC25A39, SLC25A40,
SLC25A43, SLC25A5, SLC25A51, SLC26A3, SLC26A8, SLC27A2, SLC27A5, SLC29A1, SLC2A1, SLC2A11, SLC2A12, SLC2A3, SLC2A4RG, SLC2A8, SLC30A5, SLC30A9, SLC35A2, SLC35A3, SLC35A5, SLC35B1, SLC35B3, SLC35D1, SLC35D2, SLC35D4, SLC35E1,
SLC35F2, SLC35F5, SLC35H1, SLC37A2, SLC37A4, SLC38A1, SLC38A12, SLC38A2, SLC38A5, SLC38A6, SLC38A7, SLC39A1, SLC39A11, SLC39A14, SLC39A4, SLC39A6, SLC39A8, SLC39A9, SLC41A1, SLC41A2, SLC41A3, SLC43A1, SLC43A3, SLC44A1, SLC44A2,
SLC44A3, SLC44A5, SLC45A4, SLC46A1, SLC46A3, SLC47A1, SLC49A4, SLC4A11, SLC4A4, SLC4A7, SLC4A8, SLC5A6, SLC66A1, SLC66A2, SLC67A1, SLC67A2, SLC68A1, SLC6A15, SLC6A16, SLC6A6, SLC6A8, SLC71A2, SLC75A1, SLC7A1, SLC7A2,
SLC7A5, SLC7A6, SLC7A6OS, SLC7A9, SLC8A3, SLC8B1, SLC9A1, SLC9A3, SLC9A5, SLC9A7, SLCO4A1, SLCO5A1, SLF1, SLF2, SLIRP, SLIT2, SLK, SLTM, SLX1A, SLX4IP, SMAD4, SMAD5, SMAD6, SMAD7, SMAD9,
SMAP1, SMAP2, SMARCA1, SMARCA2, SMARCA4, SMARCAL1, SMARCB1, SMARCC2, SMARCD1, SMARCD2, SMARCD3, SMARCE1, SMC1A, SMC2, SMC3, SMC4, SMCHD1, SMG6, SMG7, SMG9, SMIM24, SMIM8, SMNDC1, SMO, SMOX,
SMPD2, SMPD4, SMPDL3B, SMS, SMU1, SMUG1, SMURF2, SMYD2, SMYD5, SNAI1, SNAI2, SNAP23, SNAP25, SNAP47, SNAP91, SNAPC1, SNAPIN, SNCA, SNPH, SNRNP200, SNRNP27, SNRNP40, SNRNP70, SNRPA, SNRPA1,
SNRPB, SNRPC, SNRPD2, SNRPD3, SNRPF, SNRPG, SNRPN, SNTA1, SNU13, SNW1, SNX1, SNX10, SNX11, SNX12, SNX13, SNX14, SNX16, SNX17, SNX19, SNX24, SNX25, SNX27, SNX29, SNX3, SNX30,
SNX4, SNX5, SNX6, SNX8, SNX9, SOAT1, SOBP, SOCS2, SOD1, SOD2, SOHLH2, SORBS1, SORBS3, SORCS1, SORD, SORL1, SORT1, SOS1, SOS2, SOX13, SOX21, SOX4, SOX5, SOX6, SP100,
SP110, SP4, SPA17, SPAG1, SPAG16, SPAG4, SPAG5, SPAG7, SPAG9, SPART, SPAST, SPATA20, SPATA6, SPATA6L, SPATA7, SPATA9, SPATS2, SPCS1, SPCS2, SPCS3, SPDL1, SPECC1, SPECC1L, SPEG, SPEN,
SPG11, SPG21, SPHK2, SPIN1, SPIRE1, SPOP, SPOPL, SPPL2A, SPPL2B, SPRING1, SPRTN, SPRY2, SPRYD7, SPTB, SPTBN1, SPTLC1, SPTLC2, SQLE, SQOR, SRBD1, SRCAP, SRD5A1, SRD5A3, SREBF1, SRF,
SRI, SRM, SRP54, SRP9, SRPK1, SRPK2, SRPRB, SRPX2, SRRD, SRRM1, SRRT, SRSF1, SRSF11, SRSF3, SRSF4, SRSF5, SRSF6, SRSF7, SRSF9, SS18, SS18L2, SSB, SSBP1, SSBP2, SSBP4,
SSH1, SSH2, SSPN, SSR1, SSR3, SSRP1, SSX2IP, ST13, ST14, ST3GAL1, ST3GAL3, ST3GAL4, ST3GAL6, ST6GAL1, ST6GALNAC4, ST6GALNAC5, ST7, ST7L, STAC, STAG1, STAG2, STAG3, STAM, STAM2, STAMBP,
STAMBPL1, STARD13, STARD3, STARD3NL, STARD7, STARD8, STAT1, STAT4, STAT5A, STAU1, STAU2, STC2, STEAP1B, STEAP3, STEAP4, STEEP1, STIL, STIM2, STK10, STK11, STK11IP, STK17B, STK24, STK25, STK26,
STK3, STK33, STK35, STK38, STK4, STMN1, STN1, STOML1, STON1-GTF2A1L, STON2, STPG1, STRA6, STRADB, STRAP, STRIP1, STRIP2, STRN, STRN4, STS, STT3A, STUB1, STX10, STX12, STX16, STX17,
STX1A, STX1B, STX2, STX4, STX6, STX7, STXBP1, STXBP2, STXBP3, STXBP5L, STYXL1, SUB1, SUCLA2, SUCO, SUDS3, SUFU, SUGP1, SUGP2, SULF1, SULT4A1, SUMF1, SUMF2, SUMO1, SUN2, SUOX,
SUPT16H, SUPT20H, SUPT6H, SUPT7L, SURF1, SURF4, SURF6, SUSD1, SUSD2, SUSD4, SUSD6, SUV39H1, SWAP70, SWT1, SYBU, SYDE1, SYDE2, SYF2, SYMPK, SYNCRIP, SYNDIG1, SYNE1, SYNE2, SYNGR1, SYNGR2,
SYNGR4, SYNJ2, SYP, SYPL1, SYPL2, SYT11, SYT14, SYT16, SYT17, SYT6, SYT7, SYTL1, SYTL5, SZRD1, TAB1, TAB2, TACC1, TACC2, TACC3, TACO1, TAF1, TAF11, TAF12, TAF1A, TAF1B,
TAF1C, TAF1L, TAF2, TAF4, TAF4B, TAF5, TAF5L, TAF6, TAF7L, TAF8, TAFAZZIN, TAMM41, TANC1, TANGO6, TANK, TAOK3, TARBP1, TARBP2, TARDBP, TARS1, TARS2, TAS2R5, TASOR2, TASP1, TATDN1,
TAX1BP1, TBC1D1, TBC1D10A, TBC1D12, TBC1D13, TBC1D14, TBC1D15, TBC1D17, TBC1D19, TBC1D2, TBC1D20, TBC1D22A, TBC1D22B, TBC1D23, TBC1D25, TBC1D30, TBC1D32, TBC1D4, TBC1D5, TBC1D7, TBC1D9, TBCB, TBCC, TBCCD1, TBCD,
TBCK, TBL1X, TBL2, TBP, TBPL1, TBX18, TBX2, TBX3, TBXA2R, TBXAS1, TCEAL4, TCEANC2, TCERG1, TCF12, TCF20, TCF25, TCF3, TCF7, TCF7L2, TCFL5, TCHP, TCIRG1, TCOF1, TCP1, TCP11,
TCTA, TCTN3, TDG, TDP1, TDP2, TDRD3, TEAD2, TEAD3, TEC, TECR, TECTA, TELO2, TENM1, TENM4, TENT4A, TENT4B, TENT5A, TEP1, TERF1, TERF2, TES, TESC, TESK1, TESK2, TESMIN,
TET1, TEX10, TEX14, TEX15, TEX2, TEX261, TFAM, TFAP2A, TFAP2C, TFAP2E, TFAP4, TFB1M, TFCP2, TFCP2L1, TFDP2, TFE3, TFEB, TFG, TFIP11, TFPI, TFR2, TFRC, TGDS, TGFB1, TGFB1I1,
TGFBR1, TGFBR3, TGFBRAP1, TGIF2, TGM1, TGS1, THADA, THAP12, THAP3, THBS1, THBS4, THEM6, THG1L, THOC1, THOC2, THOC3, THOC5, THOC6, THRA, THRAP3, THSD1, THUMPD1, THUMPD2, THUMPD3, TIA1,
TIAM2, TICAM1, TICRR, TIFA, TIGAR, TIMCC, TIMELESS, TIMM10B, TIMM13, TIMM17A, TIMM17B, TIMM21, TIMM29, TIMM44, TIMM50, TIMM8A, TIMM9, TIMMDC1, TIMP1, TIMP2, TIMP3, TINAGL1, TINF2, TIPIN, TIPRL,
TJAP1, TJP1, TJP2, TJP3, TKFC, TLE2, TLE3, TLE4, TLE5, TLE6, TLK2, TLL1, TLL2, TLN1, TLNRD1, TLX1, TM4SF19, TM7SF3, TM9SF1, TM9SF2, TM9SF3, TM9SF4, TMBIM1, TMBIM6, TMC5,
TMC6, TMCC2, TMCC3, TMCO1, TMCO6, TMED1, TMED2, TMED5, TMED7, TMED8, TMEM101, TMEM106B, TMEM106C, TMEM108, TMEM109, TMEM115, TMEM117, TMEM127, TMEM128, TMEM131, TMEM131L, TMEM132A, TMEM132B, TMEM138, TMEM147,
TMEM14A, TMEM14B, TMEM14C, TMEM161A, TMEM165, TMEM168, TMEM175, TMEM177, TMEM181, TMEM205, TMEM209, TMEM214, TMEM230, TMEM243, TMEM245, TMEM248, TMEM25, TMEM254, TMEM255A, TMEM258, TMEM260, TMEM33, TMEM38A, TMEM38B, TMEM39B,
TMEM44, TMEM50B, TMEM53, TMEM54, TMEM59, TMEM59L, TMEM60, TMEM62, TMEM63B, TMEM74B, TMEM87A, TMEM8B, TMEM9, TMEM91, TMEM97, TMEM98, TMF1, TMOD1, TMOD2, TMOD3, TMPO, TMSB10, TMTC1, TMTC3, TMTC4,
TMX1, TNC, TNFAIP1, TNFAIP3, TNFAIP8, TNFRSF10A, TNFRSF10B, TNFRSF11A, TNFRSF12A, TNFRSF19, TNFRSF1A, TNFRSF21, TNFSF9, TNIP1, TNK2, TNKS2, TNNI3, TNNT1, TNPO1, TNPO2, TNPO3, TNRC6A, TNRC6B, TNRC6C, TNS1,
TNS2, TNS3, TNS4, TOB1, TOE1, TOLLIP, TOM1, TOM1L1, TOMM22, TOMM34, TOMM40, TOP2A, TOP2B, TOP3B, TOR1A, TOR1AIP1, TOR1B, TOX2, TOX3, TOX4, TP53, TP53BP1, TP53BP2, TP53I3, TP53INP2,
TP63, TP73, TPBG, TPD52, TPD52L1, TPD52L2, TPGS2, TPH1, TPI1, TPM1, TPM3, TPP2, TPR, TPRKB, TPT1, TPX2, TRA2B, TRADD, TRAF2, TRAF3, TRAF3IP2, TRAF4, TRAF5, TRAF7, TRAFD1,
TRAK2, TRAM1, TRAM2, TRAP1, TRAPPC13, TRAPPC14, TRAPPC3, TRAPPC6A, TRDMT1, TRERF1, TRIB2, TRIB3, TRIM14, TRIM2, TRIM23, TRIM24, TRIM25, TRIM28, TRIM29, TRIM3, TRIM32, TRIM35, TRIM37, TRIM38, TRIM4,
TRIM41, TRIM45, TRIM47, TRIM5, TRIM54, TRIM62, TRIM65, TRIM67, TRIM9, TRIO, TRIOBP, TRIP10, TRIP11, TRIP13, TRIP4, TRIP6, TRIR, TRIT1, TRMO, TRMT1, TRMT11, TRMT13, TRMT1L, TRMT2A, TRMT5,
TRMT6, TRMU, TRNT1, TRO, TROAP, TRPC1, TRPC3, TRPC4, TRPC4AP, TRPM2, TRPM3, TRPM4, TRPM7, TRPS1, TRPT1, TSC2, TSC22D1, TSFM, TSG101, TSGA10, TSHZ3, TSLIG2, TSLIG3A, TSLIG3C, TSNAX,
TSNAXIP1, TSPAN12, TSPAN13, TSPAN14, TSPAN15, TSPAN17, TSPAN3, TSPAN31, TSPAN6, TSPAN9, TSPOAP1, TSR3, TST, TSTD2, TTBK2, TTC1, TTC12, TTC13, TTC17, TTC19, TTC21B, TTC23, TTC27, TTC28, TTC31,
TTC33, TTC38, TTC39A, TTC5, TTC6, TTC7A, TTF1, TTF2, TTI1, TTI2, TTK, TTL, TTLL1, TTLL12, TTLL4, TTLL5, TTLL7, TTPAL, TTYH2, TTYH3, TUBA1B, TUBA4A, TUBD1, TUBE1, TUBG1,
TUBG2, TUBGCP2, TUBGCP3, TUBGCP4, TUBGCP6, TUFT1, TULP3, TULP4, TUSC2, TUSC3, TUT1, TUT4, TUT7, TWNK, TWSG1, TXLNA, TXLNG, TXN, TXN2, TXNDC12, TXNDC15, TXNDC16, TXNDC9, TXNL1, TXNL4A,
TXNL4B, TYK2, TYMP, TYRO3, U2AF2, UACA, UAP1, UBA1, UBA2, UBA3, UBA5, UBA6, UBAC1, UBAC2, UBAP2, UBAP2L, UBE2A, UBE2B, UBE2D1, UBE2D2, UBE2D3, UBE2D4, UBE2G1, UBE2I, UBE2K,
UBE2M, UBE2Q2, UBE2R2, UBE2S, UBE2T, UBE2W, UBE3A, UBE3C, UBE3D, UBE4A, UBE4B, UBFD1, UBIAD1, UBL3, UBL4A, UBL7, UBN1, UBQLN1, UBR2, UBR3, UBR4, UBR5, UBR7, UBTF, UBXN4,
UBXN8, UCHL3, UCHL5, UCK1, UCK2, UFD1, UFL1, UFM1, UGCG, UGDH, UGGT1, UGGT2, UHRF2, UIMC1, ULBP1, ULBP2, ULK2, ULK3, UMPS, UNC119, UNC13A, UNC13D, UNC45A, UNC50, UNC5A,
UNC5B, UNC5CL, UNC93B1, UNG, UNK, UNKL, UPF1, UPF3B, UPP2, UPRT, UQCC1, UQCC2, UQCR11, UQCRC1, UQCRC2, URB1, URB2, URGCP, URI1, UROD, USB1, USE1, USF2, USH1C, USO1,
USP10, USP11, USP13, USP14, USP15, USP2, USP20, USP21, USP22, USP28, USP3, USP30, USP31, USP33, USP34, USP35, USP36, USP37, USP4, USP40, USP42, USP44, USP45, USP46, USP48,
USP5, USP53, USP6NL, USP8, USP9X, USPL1, UST, UTP18, UTP20, UTP23, UTP25, UTP3, UTP4, UTP6, UXS1, VAC14, VAMP1, VAMP3, VAMP4, VAMP7, VAPA, VAPB, VASH1, VASP, VAT1,
VAV1, VAV3, VAX2, VCAN, VCF1, VCL, VCPKMT, VDAC3, VDR, VEGFA, VEZF1, VEZT, VGLL4, VHL, VIM, VIPR1, VLDLR, VMA22, VMP1, VPS13B, VPS13C, VPS13D, VPS18, VPS25, VPS26A,
VPS29, VPS33A, VPS35, VPS35L, VPS36, VPS37B, VPS41, VPS45, VPS4A, VPS4B, VPS50, VPS53, VPS54, VPS9D1, VRK1, VRK2, VRK3, VSIR, VTA1, VTI1B, VWA8, VWDE, WAC, WAPL, WARS1,
WARS2, WAS, WASF1, WASF3, WASHC2A, WASHC3, WASHC4, WASL, WBP11, WBP2, WBP4, WDFY1, WDFY2, WDPCP, WDR1, WDR11, WDR12, WDR13, WDR18, WDR20, WDR24, WDR3, WDR31, WDR33, WDR35,
WDR36, WDR37, WDR44, WDR45B, WDR47, WDR48, WDR54, WDR55, WDR59, WDR62, WDR7, WDR70, WDR74, WDR75, WDR76, WDR77, WDR83, WDR83OS, WDR89, WDR91, WDTC1, WFS1, WHRN, WIPF1, WIPF3,
WIPI1, WIZ, WLS, WNK1, WNK4, WNT11, WNT2B, WNT5A, WNT5B, WNT6, WNT9A, WRAP53, WRAP73, WRNIP1, WSB1, WTAP, WTIP, WWC1, WWP1, WWTR1, XAB2, XBP1, XIAP, XK, XPA,
XPNPEP1, XPO1, XPO4, XPO5, XPO7, XPR1, XRCC1, XRCC3, XRCC5, XRN1, XRN2, XYLB, XYLT2, YAF2, YAP1, YARS1, YARS2, YBX1, YBX3, YEATS4, YIPF1, YIPF2, YIPF3, YIPF4, YIPF5,
YJU2, YJU2B, YKT6, YLPM1, YME1L1, YTHDC1, YTHDC2, YTHDF1, YWHAE, YWHAH, YWHAQ, YY1, Z83844.1, ZAP70, ZBED3, ZBED4, ZBTB1, ZBTB11, ZBTB16, ZBTB17, ZBTB24, ZBTB25, ZBTB45, ZBTB46, ZBTB47,
ZC2HC1A, ZC3H10, ZC3H11A, ZC3H12B, ZC3H12C, ZC3H13, ZC3H14, ZC3H15, ZC3H3, ZC3H4, ZC3H7A, ZC3H7B, ZC3H8, ZC3HAV1, ZC3HAV1L, ZC3HC1, ZC4H2, ZCCHC14, ZCCHC17, ZCCHC2, ZCCHC7, ZCCHC8, ZCCHC9, ZCRB1, ZCWPW1,
ZDHHC2, ZDHHC4, ZDHHC6, ZDHHC8, ZEB1, ZFAND1, ZFAND5, ZFAND6, ZFAT, ZFC3H1, ZFHX2, ZFHX3, ZFHX4, ZFP14, ZFP30, ZFP36, ZFP37, ZFP64, ZFR, ZFR2, ZFX, ZFYVE16, ZFYVE21, ZFYVE26, ZGRF1,
ZIC2, ZIC5, ZKSCAN1, ZMAT2, ZMAT5, ZMIZ1, ZMIZ2, ZMPSTE24, ZMYM2, ZMYM3, ZMYM4, ZMYM5, ZMYND10, ZMYND11, ZMYND8, ZNF106, ZNF112, ZNF133, ZNF14, ZNF142, ZNF157, ZNF174, ZNF175, ZNF182, ZNF184,
ZNF189, ZNF195, ZNF20, ZNF200, ZNF205, ZNF207, ZNF211, ZNF213, ZNF215, ZNF227, ZNF236, ZNF263, ZNF264, ZNF268, ZNF275, ZNF280C, ZNF280D, ZNF300, ZNF302, ZNF304, ZNF317, ZNF324, ZNF331, ZNF337, ZNF341,
ZNF343, ZNF346, ZNF365, ZNF37A, ZNF384, ZNF385B, ZNF391, ZNF41, ZNF410, ZNF416, ZNF419, ZNF423, ZNF426, ZNF428, ZNF430, ZNF436, ZNF446, ZNF45, ZNF451, ZNF462, ZNF473, ZNF484, ZNF500, ZNF506, ZNF510,
ZNF514, ZNF516, ZNF532, ZNF549, ZNF557, ZNF574, ZNF576, ZNF582, ZNF586, ZNF593, ZNF614, ZNF629, ZNF638, ZNF639, ZNF644, ZNF670-ZNF695, ZNF684, ZNF687, ZNF697, ZNF7, ZNF706, ZNF710, ZNF711, ZNF740, ZNF76,
ZNF780B, ZNF787, ZNF800, ZNF821, ZNF831, ZNF839, ZNF85, ZNF862, ZNF92, ZNFX1, ZNG1B, ZNG1E, ZNHIT1, ZNHIT6, ZPR1, ZRANB1, ZRANB2, ZRANB3, ZSCAN18, ZSCAN20, ZSCAN29, ZSCAN32, ZSCAN5A, ZSCAN9, ZSWIM3,
ZSWIM4, ZSWIM6, ZW10, ZWINT, ZXDC, ZZEF1, ZZZ3
